Organism: Homo sapiens
Source: Rat Genome Database disease ontology annotations
Evidence codes: IAGP association of genotype and phenotype

Genes annotated directly (1):
- PTRHD1 (peptidyl-tRNA hydrolase domain containing 1): IAGP from ClinVar; IAGP from OMIM; IAGP from ClinVar PMID:25741868

Disease: NEURODEVELOPMENTAL DISORDER WITH EARLY-ONSET PARKINSONISM AND BEHAVIORAL ABNORMALITIES
This disease is an autosomal recessive disorder characterized by delayed developmental milestones apparent in late infancy or early childhood, impaired intellectual development with learning difficulties, and behavioral abnormalities. Motor abnormalities, including parkinsonism and spasticity, usually develop in the third or fourth decades.
Identifier: DOID:9006851
Synonyms: NEDPBA; PTRHD1-RELATED DISORDER
Parent terms: is a secondary Parkinson disease; is a Neurodevelopmental Disorders
